# SP140L (SP140 like nuclear body protein)

Organism: Homo sapiens
Source: ChEA3 tissue library, innate immunity
Content: genes co-expressed with the factor in samples of this tissue

Co-expressed genes (300):
SHFL, IFI44, SP100, PHF11, HERC6, RIGI, PML, MX2, DDX60L, CASP10, EPSTI1, TRIM26, CMPK2, IFIH1, CGAS, BLZF1, NCOA7, TDRD7, XAF1, HELZ2, MOV10, ZNFX1, BATF2, RSAD2, DHX58,
RTCB, DDX60, PARP14, IL15RA, RNF19B, RTP4, PDGFRL, APOL6, PRPF3, GCH1, PNPT1, TRIM14, APOL2, APOL1, IL15, DYNLT1, STAT2, STX17, TMEM140, HERC5, ATP10A, UBE2L6, IFIT3, TRIM5, MASTL,
PARP9, PLSCR1, SLC25A28, CNP, PARP12, TMEM106A, TRAF3IP2, RIPK1, IFI35, DTX3L, DCP1A, TRIM25, IL27, TMEM62, LAP3, CASP4, RBCK1, SLAMF7, OASL, SP110, HESX1, IFIT5, PI4K2B, USP18, CTNNBL1,
IFIT1, PTGES3P1, N4BP2L1, ZNF277, GTF2B, ZC3HAV1, TENT2, GPR132, XRN1, NMI, FBXO6, GBP2, RNF213, IL10RA, MEFV, RELA, AIM2, TAP1, IL7, CMTR1, TTC38, ACOD1, NOD1, TNFAIP3, NECTIN2,
RP5-966M1.6, HCG4P11, ZBTB42, RHBDF2, ISG20, HLA-F, PHACTR4, KLF9, ACOT9, CR1L, ARID5A, PANX1, LYSMD2, STAT4, ETV7, APOBEC3F, OAS1, GBP1, GBP3, HDX, IL1RN, NKX3-1, ANO7L1, SMTNL1, TRIM34,
HAPLN3, TICAM2, VRK2, TLDC2, CYLD, TRIM21, SERPINB1, ZNF200, MLKL, GBP1P1, PLAGL1, GBP4, TRIM22, RNF149, FUT4, CMAHP, TNFAIP8, IRF1, IRF2, SOCS1, RIN2, NAPA, SSTR2, MAP3K8, BLVRA,
TICAM1, MX1, CASP7, NOCT, ELK1, MICB, RNF31, OAS3, AC009950.1, ZC3H12A, CYRIA, RND1, NEURL3, NOD2, TEC, PARP10, TRMT44, TRADD, ABTB2, TOR1B, ELF4, WBP4, N4BP1, TMEM50A, CARINH,
CDC42EP2, GTPBP1, ATXN7L1, BCL2A1, PRXL2C, ACOX3, SAMD9, TNFSF9, LCP2, SERPINB9, PTPN2, PTX3, RBM43, ABI1, SLFN5, NLRC5, ZNRF2, UBE2Z, MAX, STX5, OAS2, CASP5, SOCS3, CCNJ, DUSP2,
PLGRKT, OSR2, TRAF1, PPP3CC, RBM22, CD274, CFLAR, TAP2, GSDMD, TRIM38, BAZ1A, CD40, JAK2, ADA, FFAR3, DNAJB6, NDST2, ITPKC, PTPN1, RPS6KC1, IL10, RNF114, DDX52, IRF9, ARL5B,
NBN, RIPOR3, ELOVL7, BTN3A3, RP2, TNIP3, ARHGEF11, SOD2, FAM111A, PDE4B, TINF2, STIMATE-MUSTN1, SLCO3A1, RP11-274B21.3, CCL5, STOM, RP11-726G1.1, BTN2A1, SLFN12, SLAMF1, SLC9A8, ATF7IP2, ERO1B, OGFR, TNFSF13B,
PRLR, GCNT4, CLCF1, SMCO4, STK17A, RDH14, SPSB1, RP11-705C15.2, ANTXR2, VPS9D1, USP15, ELL, MGAM, SYTL3, MYD88, C3orf38, STX11, MMAA, RP11-111K18.1, RBM7, GRAMD2B, NABP1, GS1-114I9.3, PARP11, DYRK3,
TIPARP, NFKBIA, SIGLEC1, SMIM3, BAG1, UBA7, RCSD1, TNFAIP2, PABIR3, CYREN, CCL4, ICAM1, DNAAF1, HPN, HLA-E, SQOR, PPP2R2A, PTGIR, BCL3, SLC41A2, TRIP10, XBP1, DRAM1, ELMO2, CECR7
